Organism: Candida parapsilosis CDC317
Source: Gene Ontology annotations
Aspect: biological process
Evidence codes: IMP mutant phenotype

Genes annotated directly (1):
- ATC1 (alpha,alpha-trehalase): acts upstream of or within, IMP PMID:24922533

GO term: trehalose catabolic process
The chemical reactions and pathways resulting in the breakdown of trehalose, a disaccharide that consists of two molecules of glucose and is isomeric with sucrose.
Identifier: GO:0005993
Synonyms: mycose catabolic process; mycose catabolism; mykose catabolic process; mykose catabolism; trehalose breakdown; trehalose catabolism
Parent terms: is a trehalose metabolic process; is a disaccharide catabolic process
